fatty acid amide hydrolase activity
Homo sapiens, Gene Ontology annotations

Catalysis of the hydrolysis of a fatty acid amide to yield a fatty acid.

Identifier: GO:0017064
Parent terms: is a hydrolase activity, acting on carbon-nitrogen (but not peptide) bonds, in linear amides
Aspect: molecular function
Evidence codes: EXP inferred from experiment; IBA biological aspect of ancestor; IDA direct assay; IEA electronic annotation; ISS sequence or structural similarity

Genes annotated directly (4):
- ASAH1 (N-acylsphingosine amidohydrolase 1): enables, IEA
- FAAH (fatty acid amide hydrolase): enables, EXP PMID:17015445; IDA PMID:9122178; IEA; ISS; 1 more
- FAAH2 (fatty acid amide hydrolase 2): enables, EXP PMID:19926788; IEA
- NAAA (N-acylethanolamine acid amidase): enables, IDA PMID:15655246; IDA PMID:30301806; IEA
